Cell type: Lymphocyte, Bile duct, Cholangiocarcinoma
Species: Homo sapiens
Database: CellMarker 2.0
Cell Ontology: CL:0000542
Papers: Immune cell atlas of cholangiocarcinomas reveals distinct tumor microenvironments and associated prognoses. Journal of hematology & oncology 2022 (PMID 35346322)
Tissue: Bile duct
Condition: Cholangiocarcinoma

Marker genes (10):
- GATA3 (GATA binding protein 3): experiment (PMID 35346322)
- FOXP3 (forkhead box P3): experiment (PMID 35346322)
- CD3: experiment (PMID 35346322)
- TBX21 (T-box transcription factor 21): experiment (PMID 35346322)
- CD4 (CD4 molecule): experiment (PMID 35346322)
- RORgt: experiment (PMID 35346322)
- PTPRC (protein tyrosine phosphatase receptor type C): reported as CD45; experiment (PMID 35346322)
- MS4A1 (membrane spanning 4-domains A1): reported as CD20; experiment (PMID 35346322)
- CD8A (CD8 subunit alpha): reported as CD8; experiment (PMID 35346322)
- NCAM1 (neural cell adhesion molecule 1): reported as CD56; experiment (PMID 35346322)
